# negative regulation of transcription elongation by RNA polymerase II

Organism: Macaca mulatta
Source: Gene Ontology annotations
Aspect: biological process
Evidence codes: IBA biological aspect of ancestor; IEA electronic annotation; ISS sequence or structural similarity

Any process that stops, prevents, or reduces the frequency, rate or extent of transcription elongation, the extension of an RNA molecule after transcription initiation and promoter clearance by the addition of ribonucleotides, catalyzed by RNA polymerase II.

Genes annotated directly (1):
- PPP1R10 (protein phosphatase 1 regulatory subunit 10): involved in, IEA; ISS

Genes annotated directly: involved in, IBA; IEA (4):
NELFCD, NELFA, NELFB, NELFE

Genes annotated directly: involved in, IEA (8):
RNF168, RECQL5, PARP1, HNRNPU, PPP1CA, VHL, CDKL5, HEXIM1

Identifier: GO:0034244
Synonyms: negative regulation of RNA elongation from RNA polymerase II promoter; negative regulation of transcription elongation from RNA polymerase II promoter
Parent terms: is a negative regulation of DNA-templated transcription, elongation; is a regulation of transcription elongation by RNA polymerase II
Regulates: negatively regulates transcription elongation by RNA polymerase II
